Organism: Homo sapiens
Source: Gene Ontology annotations
Aspect: molecular function
Evidence codes: IDA direct assay; IEA electronic annotation; ISS sequence or structural similarity

Genes annotated directly (3):
- PITPNB: enables, ISS
- PLTP: enables, IDA PMID:9132017; IEA
- TMEM63B (transmembrane protein 63B): enables, ISS; IEA

GO term: sphingomyelin transfer activity
Removes a sphingomyelin from the outer leaflet of a donor membrane, transports it through the aqueous phase while protected in a hydrophobic pocket, and brings it to the outer leaflet of an acceptor membrane.
Identifier: GO:0140338
Synonyms: sphingomyelin carrier activity
Parent terms: is a phospholipid transfer activity; is a sphingolipid transfer activity
